Organism: Homo sapiens
Source: Probes & Drugs

Targets (6):
- NPC1 (NPC intracellular cholesterol transporter 1): biochemical pActivity 5.65
- RAB9A (RAB9A, member RAS oncogene family): biochemical pActivity 6.25
- AMPC: biochemical pActivity 5.3
- CYP1A2 (cytochrome P450 family 1 subfamily A member 2): biochemical pActivity 5.1
- L3MBTL1 (L3MBTL histone methyl-lysine binding protein 1): biochemical pActivity 4.45
- CYP2C19 (cytochrome P450 family 2 subfamily C member 19): biochemical pActivity 4.4

Compound: PD145100
